Organism: Mus musculus
Source: miEAA, GO Annotations indirect mature

microRNAs (1):
mmu-miR-340-5p

microRNA set: peptidylamidoglycolate lyase activity (GO:0004598)
